# resistance to chemicals: increased (cumene hydroperoxide)

Organism: Saccharomyces cerevisiae S288C
Source: Saccharomyces Genome Database phenotype annotations

Genes whose perturbation gives this phenotype (1):
- TSA1 (thioredoxin peroxidase TSA1): gain of function, classical genetics PMID:20729566

Parent terms: is a resistance to chemicals: increased
